MRM3
Homo sapiens, miEAA, miRTarBase mature

microRNAs (85):
- hsa-miR-6792-3p
- hsa-miR-6512-3p
- hsa-miR-1292-3p
- hsa-miR-95-3p
- hsa-miR-6747-3p
- hsa-miR-6871-3p
- hsa-miR-6720-5p
- hsa-miR-29c-3p
- hsa-miR-3165
- hsa-miR-6797-5p
- hsa-miR-33a-3p
- hsa-miR-4433a-3p
- hsa-miR-6749-3p
- hsa-miR-6888-5p
- hsa-miR-1976
- hsa-miR-664a-5p
- hsa-miR-6515-5p
- hsa-miR-5186
- hsa-miR-5196-3p
- hsa-miR-4691-5p
- hsa-miR-6729-5p
- hsa-miR-6832-3p
- hsa-miR-6804-3p
- hsa-miR-1249-5p
- hsa-miR-766-3p
- hsa-miR-4715-3p
- hsa-miR-877-3p
- hsa-miR-4685-3p
- hsa-miR-6727-3p
- hsa-miR-16-5p
- hsa-miR-122-3p
- hsa-miR-8068
- hsa-miR-3926
- hsa-miR-6130
- hsa-miR-4649-5p
- hsa-miR-29b-3p
- hsa-miR-1305
- hsa-miR-939-3p
- hsa-miR-4797-5p
- hsa-miR-4252
- hsa-miR-4793-5p
- hsa-miR-6778-3p
- hsa-miR-378a-5p
- hsa-miR-4740-3p
- hsa-miR-548s
- hsa-miR-4510
- hsa-miR-4287
- hsa-miR-4486
- hsa-miR-508-5p
- hsa-miR-6837-3p
- hsa-miR-29a-3p
- hsa-miR-6794-3p
- hsa-miR-211-5p
- hsa-miR-6127
- hsa-miR-204-5p
- hsa-miR-1238-3p
- hsa-miR-483-3p
- hsa-miR-4279
- hsa-miR-221-5p
- hsa-miR-6760-5p
- hsa-miR-4768-3p
- hsa-miR-6818-3p
- hsa-miR-7703
- hsa-miR-661
- hsa-let-7b-5p
- hsa-miR-6129
- hsa-miR-4683
- hsa-miR-1204
- hsa-miR-6881-3p
- hsa-miR-4793-3p
- hsa-miR-759
- hsa-miR-6502-3p
- hsa-miR-8073
- hsa-miR-627-3p
- hsa-miR-8071
- hsa-miR-4722-3p
- hsa-miR-484
- hsa-miR-6849-3p
- hsa-miR-5586-3p
- hsa-miR-5682
- hsa-miR-6880-5p
- hsa-miR-7847-3p
- hsa-miR-6133
- hsa-miR-670-3p
- hsa-miR-4794
